non-hodgkin lymphoma
Homo sapiens, Harmonizome dataset GWASdb SNP-Disease Associations

A lymphoma that is characterized as any kind of lymphoma except Hodgkin's lymphoma. (Human Disease Ontology, DOID_0060060)

Link: http://jjwanglab.org/gwasdb/gwasdb2/gwasdb2/go_trait/DOID:0060060
Set type: disease
Association: gene-disease associations by manual GWAS curation
Measurement: genetic association by data aggregation from genome-wide association and other genetic association studies

Genes (92):
TLL1, PTPRG, RAD1, MARCHF1, BAIAP2, FRY, CTU2, SASH1, TAB2, JMJD4, NAALADL2, BCAS3, GNA14, KSR2, HLA-DQB2, HCG23, THSD4, BTNL2, MAGI2, OSBPL8, TMEM132D, HLA-DPB1, LACTB2, CDH13, NETO1,
SLC22A1, RFX2, POP4, CDC42BPB, APBA2, USP10, KAT2B, POLR1D, LINC00189, DCC, ABCC1, FARP1, CACNA1C, OGFRL1, FRMD8, PCSK6, IQSEC3, ITPR2, MAN1B1, LOC146513, SHROOM3, ZMYND15, TTYH1, LOC100507195, ALKBH6,
DOCK1, CLIP3, SRGAP1, SCARB1, PTPRO, PAQR5, GPA33, ADARB2, AIFM2, SP100, GTSF1, RNF168, FAM13A, DPH6, FOXP1, MRPL23, ARHGEF10, PPA2, DLG2, PRKN, GNAI1, NUDT3, PITPNM3, DOCK5, CDH23,
DGKI, TMEM222, CEP128, DAB1, PKHD1, GABRB1, AADACL3, ARID1A, INSC, LOXHD1, MTHFR, SLIT3, MROH2A, RAI1, MTUS1, ADGRB3, ONECUT2
